# MP_DILATED_INTESTINE

Organism: Mus musculus
Source: MSigDB 2026.2.Mm, Mammalian Phenotype Ontology

the luminal space of part or all of the intestines is increased in volume or area

Members (32):
Aebp2 Anp32b Araf Celsr3 Clmp Dact1 Dennd5b Edn3 Ednrb Fermt1 Gdnf Gnai2 Gucy1b1 Id2 Ihh Kif26a Kit Lmna Mlxipl Nup35 Ppia Ret Sall4 Slc29a3 Slc5a1
Slc9a3 Smtn Sox10 Srpk3 Tlx2 Tmem248 Trp73

Exact source: MP:0014784
